# protein-containing complex

Organism: Sus scrofa
Source: Gene Ontology annotations
Aspect: cellular component
Further genes annotated only to more specific terms: 4815
Evidence codes: IBA biological aspect of ancestor; IDA direct assay; IEA electronic annotation; ISS sequence or structural similarity

A stable assembly of two or more macromolecules, i.e. proteins, nucleic acids, carbohydrates or lipids, in which at least one component is a protein and the constituent parts function together.

Genes annotated directly (8):
- ACR (acrosin): part of, IDA PMID:7521127; IEA
- ACTB (actin beta): part of, ISS; IEA
- ARHGEF2 (Rho/Rac guanine nucleotide exchange factor 2): part of, IEA; ISS
- ID2 (inhibitor of DNA binding 2): part of, ISS; IEA
- MBP (myelin basic protein): part of, IDA PMID:19855925
- PPM1F (protein phosphatase, Mg2+/Mn2+ dependent 1F): part of, ISS; IEA
- SOD1 (superoxide dismutase 1): part of, IEA; ISS
- SOX9 (SRY-box transcription factor 9): part of, IEA; ISS

Genes annotated directly: part of, IEA (435):
PDCL3, RELB, NCOA1, FYB1, HCFC1, CXADR, ZC3H18, ERN1, CCP110, CNTFR, MAGED1, E2F1, LHX1, EPPIN, XRCC6, HIGD1A, COX11, ATF4, RABEP1, CHEK1, TOP2A, GIGYF2, C1QTNF2, XPO1, TES,
KCNJ11, USP10, DCTN1, HIF1A, PALB2, HAT1, ERCC6L2, P4HB, SMAD7, ZBTB17, FERRY3, CHRNA3, TOMM40L, LALBA, HSPA5, FAM186B, RADIL, TRAF6, QTRT1, PCM1, LY6G6C, EXOG, BTBD1, MYC, RPL3,
LAMTOR5, DYRK2, ESAM, SKIL, AKAP7, CRYAA, MAP3K5, TBX5, STK4, HAND2, DFFA, LSM4, TAL1, HNRNPAB, PARD3B, ASF1A, STT3B, HOXA11, CTU2, PPIE, CHRNA6, UFL1, MYSM1, PRAM1, VPS72,
MGA, TMEM102, SRCAP, RIC1, CCDC93, CLEC12B, BLM, SPTB, HDAC6, CRKL, BCL10, PADI4, CLDN1, EP300, KIN, ARHGAP33, IRAK1, HMGB2, IKZF5, CD69, CEP290, BECN1, DOT1L, LDB1, ERCC8,
NPPB, RIPK3, PXK, INCENP, TRPC4, PEX11A, ANKRA2, CAVIN1, TGM3, PTN, OLFM4, RIPK1, PRKDC, C1QTNF5, SYK, PTPN6, NCOR2, METTL18, CAT, CASP8, C1QTNF6, RASIP1, CLNK, CAV2, PPIA,
CNOT9, CEP76, SSX2IP, KRT18, SLC41A1, SUGT1, METTL23, HTRA2, LOC102165761, NPM1, CTNNB1, AKAP10, KMT2E, AICDA, SNTB1, RAB11A, SIGLEC15, STAU1, DDX20, SMAD6, OGT, PEX19, CLU, TRIP4, DTX3L,
CD44, HSF1, SIN3A, ARK2C, NKX2-5, RIPK2, CHAF1A, PPP5C, COQ5, KRT5, CISD2, GTF2F1, PDGFRA, ZC4H2, TRMT112, SDF2L1, NCSTN, CD74, NPPC, METTL22, F2RL2, SMAD5, C3, BRCA1, NEK6,
RAD54L, COL6A1, KCNJ8, ZNF10, SH3GLB1, PSMG3, KLC2, NFKB1, ATP1A1, STRN, CGNL1, KDM1A, BSND, UBA3, MBD3, ZMPSTE24, XRCC5, KIF11, DESI1, PTPN1, TAF4, CNTF, HSPD1, WASF2, PEX11B,
COMMD4, MEN1, LY6G5C, GGA3, COMMD2, DGKI, CUL4B, PDHA1, RCC1, GCH1, DUSP29, GOPC, NEDD4, STX2, GPSM2, UBQLN4, ADGRV1, KAT2B, CDX2, RYR1, ZNRF2, KIF24, IPO4, CORO1A, OTX2,
DHX9, PARP1, CDCA8, SNX1, KDSR, CDK5RAP1, KEAP1, STK3, RILP, PCP4, POLB, PRKAR2A, CNNM4, STAP1, SASH1, TMEM147, STIP1, LOC102165807, CRK, HYPK, HTT, MALT1, GPX4, RARA, UVRAG,
PLCB3, GNAT3, CXCR4, RAN, KHDRBS3, COMP, PECAM1, FRMPD1, CFAP263, ZNF703, NRXN3, SKIC8, MYO5B, CIRSR, F11R, BCL3, RYR2, GRB10, EZR, RPL23, TFAM, HDAC1, NPR3, ACTL7A, BRCA2,
RAD51AP1, VPS29, KPNB1, SNX4, RAD23A, PPP1CC, CDKN1A, USP7, TRIM28, CEP97, BMP2, RGP1, PPM1E, PARP9, POLRMT, SNTB2, VCP, RBM39, ITGB3, SMAD2, CDK8, SERPINA5, CD19, GDF11, ILDR1,
UBR5, UBQLN1, NPHS2, EPS8L2, TSC1, GRWD1, RAB3GAP2, MDM2, PDSS1, HDAC2, LAPTM5, DAZAP1, CDC42, ARF1, SERF1B, COMMD9, HES1, HIRA, NEK2, DFFB, AXIN1, SLC51A, VRK2, ZFYVE9, VPS35L,
EPS8L1, METTL21C, AHR, MAPK6, HEMK2, AMFR, NUMA1, GIGYF1, LBH, RAB3GAP1, COMMD3, NR3C1, MIER1, ADSL, INSC, NPPA, SLC12A7, NCOA2, FOXO3, UTRN, MYH9, NTRK1, NUFIP1, COMMD1, SNX17,
C1QL2, PSEN2, ABL1, IKZF1, MIER3, DPH1, SKI, CEP250, RASSF2, CHAF1B, CNST, SIRT3, BCR, PEX11G, UBXN6, FEN1, VCL, RBM17, CKAP5, MIER2, BCKDHB, YWHAQ, FKBP8, CASP1, NOL4L,
BMP6, ITPR1, ATXN1, OXA1L, RETREG3, ESR1, RFC3, NAE1, SSBP3, PTGES3, XPO6, DTNA, WARS1, DPH2, RNF220, COL6A2, SALL4, TOLLIP, CRYBG3, POLG, ATP1A2, SRRT, CASP9, LY6G5B, FIS1,
AKAP6, SDF2, PSEN1, ZBTB16, ABCC9, PLEKHA2, RGS11, ARHGAP29, ERLIN2, FGD4, COQ4, NCOA3, DDB2, DCAF7, PTPN11, PALS1, MITF, DNAJC19, CCDC22, WIPI2, CAMKMT, APC2, APC, STRA6, CFTR,
LTBP1, PKN2, RFTN1, KAT5, PRELID1, PRKAR1A, MTMR9, SNCA, MLLT10, CTDP1

Genes annotated directly: part of, IBA; IEA (7):
CRB1, CRB2, EEF1AKMT3, EEF2KMT, METTL21A, RAD51AP2, VCPKMT

Genes annotated directly: part of, IBA (4):
- A0A8W4FBG9
- HSP90AA1 (heat shock protein 90 alpha family class A member 1)
- HSP90AB1 (heat shock protein 90 alpha family class B member 1)
- SLC51B (SLC51 subunit beta)

Genes annotated directly: part of, ISS (5):
- ALB (albumin)
- CAPN3 (calpain 3)
- ATP5IF1 (ATP synthase inhibitory factor subunit 1)
- MEF2C (myocyte enhancer factor 2C)
- CRYAB (crystallin alpha B)

Identifier: GO:0032991
Synonyms: macromolecular complex; macromolecule complex; protein containing complex
Parent terms: is a cellular_component
Child terms with annotated genes: HIR complex (3); condensin complex (8); origin recognition complex (7); gamma-tubulin complex (10); inner kinetochore (15); outer kinetochore (17); Prp19 complex (11); radial spoke (8); radial spoke head (2); polkadots (1); polycystin complex (1); stereocilia ankle link complex (1); MAML1-RBP-Jkappa- ICN1 complex (2); zona pellucida receptor complex (5); collagen trimer (24); DNA replication factor C complex (4); transcription regulator complex (430); hemoglobin complex (11); proteasome regulatory particle (21); eukaryotic translation initiation factor 2 complex (6); eukaryotic translation initiation factor 3 complex (14); eukaryotic translation elongation factor 1 complex (3); nascent polypeptide-associated complex (4); troponin complex (9); microtubule associated complex (122); Arp2/3 protein complex (8); spectrin (5); cohesin complex (10); F-actin capping protein complex (6); proteasome activator complex (3); proteasome regulatory particle, base subcomplex (10); proteasome regulatory particle, lid subcomplex (10); prefoldin complex (8); myosin complex (49); translation release factor complex (3); proteasome core complex, beta-subunit complex (7); immunoglobulin complex (103); proteasome accessory complex (24); junctional membrane complex (7); intraciliary transport particle (23); intraciliary transport particle A (19); intraciliary transport particle B (15); nucleocytoplasmic transport complex (10); septin complex (13); SCAR complex (11); Ndc80 complex (4); Rad17 RFC-like complex (4); Mis6-Sim4 complex (1); haptoglobin-hemoglobin complex (11); filamentous actin (22); mismatch repair complex (7); piccolo histone acetyltransferase complex (3); protein-DNA complex (169); protein-lipid complex (20); DNA recombinase mediator complex (7); CAF-1 complex (2); TSC1-TSC2 complex (3); BBSome (8); Scrib-APC-beta-catenin complex (2); NOS2-CD74 complex (1)
